Pathway: Butyrate Metabolism
Species: Rattus norvegicus
Database: PathWhiz, Enrichment Map gene sets
Identifier: PW000014
Note: members projected from human orthologs

Genes (6):
Echs1 Hmgcl Acads Acat1 Hadh Oxct1
